MP_INCREASED_SUSCEPTIBILITY_TO_ORTERVIRALES_INFECTION
Mus musculus, MSigDB 2026.2.Mm, Mammalian Phenotype Ontology

increase in the likelihood that an organism will develop ill effects from infection with an Ortervirales virus or from components of or toxins produced by a virus from this Order

Exact source: MP:0020919

Members (12):
Samd9l, Nfe2, Bst2, Cxcr4, Mst1r, Apobec3, Cxcl10, Xpr1, Samhd1, Sting1, Ifi207, Cgas
